Disease: Aortic Rupture
Species: Homo sapiens
Database: Comparative Toxicogenomics Database
Identifier: MESH:D001019

Marker or mechanism genes (5):
- ATP7A (ATPase copper transporting alpha): PMID 2346371, 25449986
- FBN1 (fibrillin 1): PMID 18178469
- MMP2 (matrix metallopeptidase 2): PMID 18178469
- MMP9 (matrix metallopeptidase 9): PMID 18178469
- VKORC1 (vitamin K epoxide reductase complex subunit 1): PMID 16549638
